menstrual irregularities
Homo sapiens, Harmonizome dataset HPO Gene-Disease Associations

Link: http://compbio.charite.de/hpoweb/showterm?id=HP:0000858
Set type: phenotype
Association: gene-phenotype associations by mapping disease genes to disease phenotypes
Measurement: association by data aggregation

Genes (116):
AGGF1 AGPAT2 AIP ALMS1 ANOS1 ANTXR1 AR ARMC5 BMP15 BMPR1B BSCL2 CAV1 CHD7 CLPP CTDP1 CYP17A1 CYP19A1 DHH DUSP6 EIF2B1 EIF2B2 EIF2B3 EIF2B4 EIF2B5 ERCC8
ESR1 F10 F2 F5 F7 FEZF1 FGA FGB FGF17 FGF8 FGFR1 FGG FLRT3 FMR1 FOS FOXL2 FSHB FSHR GFI1B GHR GNAS GNRHR GP1BA GP1BB GP6
GP9 H6PD HARS2 HDAC8 HESX1 HFE HFM1 HS6ST1 HSD17B4 IL17RD ITGA2B ITGA8 ITGB3 KISS1R LARS2 LHX4 LMNA MCFD2 MYH9 NBEAL2 NDN NIN NIPBL NR3C1 NR5A1
NSMF PAPSS2 PAX2 PCSK1 PLAU PLIN1 POF1B POLG PPARG PPP1R3A PRKAR1A PRLR PROK2 PROKR2 PSMC3IP PTPN11 RAD21 RET RNF216 SEMA3A SERPINE1 SMC1A SMC3 SNRPN SOX10
SPRY4 SRY SSTR5 STAG3 TAC3 TACR3 TNXB TRMT10A VWF WAS WDR11 WIPF1 WNT4 WNT7A WRN WT1
